# combined oxidative phosphorylation deficiency 17

Organism: Drosophila melanogaster
Source: Alliance of Genome Resources disease annotations
Evidence codes: IEA electronic annotation

A combined oxidative phosphorylation deficiency characterized by onset in the first years of life of severe hypertrophic cardiomyopathy that has material basis in homozygous or compound heterozygous mutation in the ELAC2 gene on chromosome 17p12.

Associated genes (1):
- RNaseZ (Ribonuclease Z): implicated, CEA (RNaseZ<ED24>) PMID:34338278; CEC (P{RNaseZ.F155L.ΔPAM.V5}unspecified|PBac{4xtinCΔ4-Cas9}unspec) PMID:37228086; CEA (P{RNaseZ.HCM2.V5}unspecified) PMID:34338278; 5 more | implicated via orthology, IEA based on ELAC2 (Hsa)

Identifier: DOID:0111496
Synonyms: COMBINED OXIDATIVE PHOSPHORYLATION DEFECT TYPE 17; COXPD17
Parent terms: is a autosomal recessive disease; is a combined oxidative phosphorylation deficiency
